phospholipase A2 activator activity
Canis lupus familiaris, Gene Ontology annotations

Binds to and increases the activity of the enzyme phospholipase A2.

Identifier: GO:0016005
Parent terms: is a phospholipase activator activity
Aspect: molecular function
Evidence codes: IEA electronic annotation

Genes annotated directly (1):
- PLAA (phospholipase A2 activating protein): enables, IEA
